Gene set: CHUK
Species: Homo sapiens
Database: Harmonizome dataset Hub Proteins Protein-Protein Interactions
Description: conserved helix-loop-helix ubiquitous kinase. This gene encodes a member of the serine/threonine protein kinase family. The encoded protein, a component of a cytokine-activated protein complex that is an inhibitor of the essential transcription factor NF-kappa-B complex, phosphorylates sites that trigger the degradation of the inhibitor via the ubiquination pathway, thereby activating the transcription factor. [provided by RefSeq, Jul 2008] (NCBI Entrez Gene Database, 1147)
Link: http://www.ncbi.nlm.nih.gov/gene/1147
Set type: hub protein
Association: protein-hub protein associations from aggregated protein-protein interaction data
Measurement: association by data aggregation

Genes (153):
BTRC, PIAS1, CASP8, ACTA2, NFKBIE, DNAJA3, PDE4DIP, CHEK1, TBK1, PRKDC, MAP3K14, ANXA13, IRAK1, CUL1, AKT1, MAP3K1, CALM2, IRF7, CSF2RA, PRKCB, NFKBIB, IRS1, FOXO3, HSP90AB1, MYO1D,
UBE2I, HSPA1B, NFKB2, HSP90AA1, TAAR1, IRS2, NLRC5, RAB5A, HAUS3, CUEDC2, FANCA, BIRC3, EP300, PEBP1, MYH9, TP53, IRS4, MAP2K4, PLK2, PPP1CA, PRKCI, ACTG1, IKBKB, CDC37, PPM1B,
CXCL8, TRAF2, TRIO, TUBA3C, HSPA9, EIF2AK2, CHUK, TNFRSF1A, CIBAR1, TUBB, TGFBR1, IRF1, H3-3A, EEF1A1, CLTC, DDX39B, CAPZA1, NFKBIA, CUZD1, NCOA3, CNTN2, NOTCH3, VAV1, H3-4, BID,
TPM3, TNFAIP3, NLRP4, NOTCH1, PRKRA, MYH14, AKT3, H3-3B, MAP3K7, MTOR, HSPA1A, TNF, CCND1, PTPRS, EBAG9, MAVS, ARRB1, CALM1, TUBB4A, UBE2N, MYC, CALM3, TRIM44, IKBKE, ESR1,
MAP3K2, MYH10, LTBR, AKT2, H3C14, TRAF3IP2, EEF1A2, TUBB2A, TUBA3D, BCL10, FKBP5, MYL6, PTPN11, TRIM27, NCOR2, PRKCQ, HSPB1, PYDC1, ARFIP2, TUBB3, GIT1, MYL12A, SESTD1, NLRP2, STAP2,
ARRB2, TUBA4A, TP73, NFKB1, KIF20B, HSPD1, ACTB, TANK, NCOR1, PEX5, PYCARD, MAP3K11, UBE2E3, SRC, TRPC4AP, PBXIP1, IKBKG, RELA, CREBBP, RELB, MLST8, CTNNB1, MAP3K8, MAP3K3, ELP1,
NR2C2, KRT10, REL
